Decreased Epididymis Weight MP:0004929
Mus musculus, Enrichr library MGI Mammalian Phenotype Level 4 2024

Set type: genes associated with a phenotype
Resource: http://www.informatics.jax.org/

Genes (32):
Fshr, Mark2, Cip2a, Zmym3, Nfe2l2, Ar, Rxfp1, Psap, Eno4, Sult1e1, Lgr4, Fyn, Adgrg2, THUMPD3-AS1, Mlx, Nr5a2, Adipor2, Kiss1r, Myc, Hsd17b3, Lhcgr, Hmga2, Bglap, Kctd13, Kit,
Hsf2, Actl7b, Cst8, Ahr, Ghr, Atat1, Tdrd12
